Organism: Macaca mulatta
Source: Gene Ontology annotations
Aspect: biological process
Evidence codes: IEA electronic annotation

Genes annotated directly: involved in, IEA (5):
- CNTNAP2 (contactin associated protein 2)
- HTT (huntingtin)
- NRXN1 (neurexin 1)
- NRXN2 (neurexin 2)
- STRA6 (signaling receptor and transporter of retinol STRA6)

GO term: vocal learning
A behavioral process whose outcome is a relatively long-lasting behavioral change whereby an organism modifies innate vocalizations to imitate sounds produced by others.
Identifier: GO:0042297
Parent terms: is a auditory behavior; is a imitative learning; is a learned vocalization behavior or vocal learning
